Cell type: Fibroblast, Bronchial vessel
Species: Homo sapiens
Database: CellMarker 2.0
Cell Ontology: CL:0000057
Papers: A molecular cell atlas of the human lung from single-cell RNA sequencing. Nature 2020 (PMID 33208946)
Tissue: Bronchial vessel
Condition: normal

Marker genes (2):
- PDGFRA (platelet derived growth factor receptor alpha): experiment (PMID 33208946)
- COL1A1 (collagen type I alpha 1 chain): experiment (PMID 33208946)
